NFIC (nuclear factor I C) (part 1 of 3)
Homo sapiens, UniBind robust binding sites

Method: ChIP-seq peaks with a well-placed motif match, within 1000 bases of a transcription start site; from most of the collection's experiments

Genes with a site, most supported first (7989):
LOC124903824, HES5, PRXL2B, ENSG00000229716, CASP9, ENSG00000283234, Y_RNA, RPL26P8, ZDHHC18, SFN, GPN2, SERINC2, ADGRB2, PHC2, ENSG00000233246, SMIM12, AL591845.1, AKIRIN1, HPDL, RAD54L, LINC01562, ENSG00000213735, ENSG00000237663, ACOT11, ENSG00000237352,
NFIA, IFI44L, ENSG00000224093, AL390242.1, VANGL1, H2BC21, SELENBP1, TUFT1, AL365436.2, UBE2Q1-AS1, PMVK, AL451085.1, CLK2, IGSF9, DCAF8-DT, ADAMTS4, NDUFS2, FMO1, SOAT1, PPFIA4, LAMB3, AL356310.1, AC099066.1, ENSG00000287627, RN7SKP276,
ENSG00000272195, ENSG00000229672, MIR1915, MIR1915HG, SPTLC1P1, ENSG00000279822, DLG5, ENSG00000233871, ANKRD2, PYROXD2, SLC25A28, ENSG00000260475, CASP7, CACUL1, EEF1AKMT2, ENSG00000258539, IFITM3, TSPAN4, ZBED5, ZBED5-AS1, LDHA, MPPED2, TCP11L1, SLC1A2, CNOT12,
STX3, AP003559.1, SYT7, AHNAK, AP001363.2, MTA2, PLCB3, AP003774.1, SLC25A45, LTBP3, SIPA1, MUS81, CFL1, SYT12, KDM2A, ALDH3B1, P2RY6, ENSG00000255115, CCDC89, ACAT1, AP002433.1, ZC3H12C, AP002755.1, USP2-AS1, STT3A,
ENSG00000149557, EPS8, AEBP2, ITPR2, AQP5-AS1, TMT1A, ENSG00000289695, SCN8A, KRT8, TNS2, IGFBP6, CS, ENSG00000257303, LOC101927608, MDM2, LOC124902964, ATXN7L3B, AC025257.1, MIR7844, NT5DC3, ENSG00000257327, UNG, PPTC7, RN7SL387P, SDSL,
ENSG00000279931, ENSG00000226519, SMIM2-AS1, ENSG00000277831, LINC00330, VPS36, MIR759, LMO7, BIVM, BIVM-ERCC5, PROZ, PNP, TRAV9-2, ENSG00000271484, L3HYPDH, PCNX4, PCNX4-DT, DHRS7, SGPP1, AC005280.1, PGF, ENSG00000288762, LINC02288, HSP90AA1, MIR4309,
TEDC1, GPR176, BMF, RPLP0P10, CCDC9B, LOC105370792, STARD9, SQOR, AC084781.2, LOC100289091, ENSG00000259459, ENSG00000260173, STOML1, TSPAN3, ENSG00000279235, ABHD17C, AC023302.1, RAMAC, VPS33B, VPS33B-DT, AC068831.6, ENSG00000284946, AC108457.1, PGP, ABCA3,
ABCA17P, ZNF200, TRIDDENT, HMOX2, NMRAL1, RN7SL743P, ENSG00000280429, ABCA15P, ENSG00000283421, MOSMO, AC092119.3, AC009093.4, TGFB1I1, RNU6-269P, TMED6, ENSG00000259900, ENSG00000279569, ENSG00000261227, AC025287.3, OSGIN1, CRISPLD2, GALNS, TRAPPC2L, MIR22HG, ENO3,
FGF11, ENSG00000272884, CHD3, PMP22, LOC124903931, ENSG00000279660, PLD6, PRPSAP2, LINC03146, ALDOC, PIPOX, CORO6, AC104564.2, COPRS, ENSG00000265574, CACNB1, KRT36, KRT15, ACLY, MPP3, AC103703.1, TBKBP1, RNU6-1201P, ACSF2, SEPTIN9,
CYTH1, SLC26A11, SGSH, MAFG, MILIP, ENSG00000288828, TPGS1, ENSG00000267736, ATP8B3, LINC01775, AC092068.1, MIR7850, ENSG00000288906, ZBTB7A, C3P1, MIR5589, ICAM1, KEAP1, QTRT1, CCDC159, TNPO2, NFIX, CYP4F12, RAB8A, MRPL34,
SLC5A5, ENSG00000279617, ENSG00000273654, ENSG00000280023, PCAT19, ENSG00000213904, HIF3A, PRKD2, SNRNP70, ZNF460, ZNF460-AS1, ZNF530, MZF1, RPL23AP79, TMEM18, RRM2, SLC7A15P, LDAH, DNMT3A, AC013403.2, TTC27, LINC00486, FANCL, AC007250.1, GCFC2,
AC005034.6, LOC105373496, Metazoa_SRP, LOC124907871, AC068282.2, CCNT2, ENSG00000224043, SCN1A, GULP1, FAM117B, CCNYL1, PNKD, MIR1244-1, GPR35, PAK5, ACSS1, CBFA2T2, PCIF1, RNU6-563P, RIPOR3, ZFP64, SAMD10, MIR99AHG, APP, URB1,
ENSG00000256073, EVA1C, MIR6070, ENSG00000218537, MIAT, ENSG00000278404, ZNRF3-AS1, INPP5J, MYH9, FOXRED2, PVALB, Z82185.1, TEF, RNU6ATAC22P, ENSG00000182257, ENSG00000241990, AL121672.3, ENSG00000273137, DENND6B, OGG1, NR2C2, FGD5-AS1, ENSG00000289130, CRTAP, UBP1,
LOC105377043, RPS27P30, CAMP, ENSG00000173366, WDR82, DENND6A, DENND6A-DT, ATXN7, LINC00870, ATP6V1A, NAA50, AC108693.2, ZBTB20-AS5, PLXND1, ENSG00000244541, LOC101928105, MBNL1, LPP, LPP-AS2, RAB28, PI4K2B, N4BP2, ENSG00000205794, C4orf36, PPM1K,
PPM1K-DT, HERC5, CXXC4-AS1, ENSG00000250938, DCHS2, TMEM192, KLHL2, ENSG00000198948, MIR4276, CDKN2AIP, CENPU, SUB1, PRKAA1, ENSG00000288911, ENC1, ZBED3-AS1, SLF1, KIAA0825, ERAP1, ENSG00000197536, ENSG00000283782, CTNNA1, RN7SKP64, SLC23A1, STING1,
MIR145, RPS14, SYNPO, ENSG00000253852, TNIP1, ENSG00000289970, RPL21P57, DUSP1, LOC105377730, CLK4, GMDS, GMDS-DT, TGILR, TMEM14C, ZSCAN31, ENSG00000289467, ENSG00000290051, ZKSCAN3, LINC01623, FANCE, MIR7111, ETV7, ENSG00000224666, CDKN1A, DINOL,
ENSG00000280232, BEND3, ENSG00000218676, TRAF3IP2, ENSG00000169075, FAM184A, AL078590.1, RN7SKP106, STXBP5-AS1, ELFN1-AS1, LOC107986760, TTYH3, AMZ1, DAGLB, TMEM106B, IL6, IL6-AS1, ENSG00000196295, ELMO1, MIR6838, UPP1, TMEM120A, HSPB1, ZP3, SLC25A13,
MBLAC1, POP7, ENSG00000226965, LINC01392, CAV1, CALD1, OR2A12, ENSG00000286171, AC004877.1, REPIN1, KCNH2, ENSG00000289622, NEIL2, DLC1, VPS37A, CNOT7, MTUS1, REEP4, RHOBTB2, PBK, FNTA, CA1, ENSG00000275386, RNF19A, SLEAR,
ENSG00000253669, DCAF13, MYC, CASC11, DPPA3P7, EEF1D, TIGD5, CPSF1, AC233992.3, DNAJB5, DNAJB5-DT, AL133410.1, TJP2, ENSG00000232743, ENSG00000287750, NFIL3, FAM120AOS, PTCH1, XPA, KRT18P13, AMBP, ACOT9, MID1IP1, AF241728.2, MIR4769,
MIR676, IGBP1, ZMYM3, PLS3, WDR44, LONRF3, ENSG00000101883, NKAPP1, APLN, IKBKG, AL390719.3, CALML6, CFAP74, TNFRSF14, CHD5, ACOT7, AL031848.2, SPSB1, KIF1B, MASP2, TMEM51, TMEM51-AS1, ENSG00000288636, RNF186, LINC02596,
RAP1GAP, C1QC, ZNF436, ZNF436-AS1, MAN1C1, C1orf232, TENT5B, LINC01778, AL354919.2, STK40, YRDC, C1orf122, AL442071.2, PABPC4, SNORA55, ENSG00000233708, SLC6A9, UROD, GPBP1L1, PIK3R3, OSBPL9, AL357673.2, MRPL37, CYB5R5, ENSG00000260971,
ENSG00000283445, PGM1, ENSG00000235804, DNAJB4, ENSG00000213561, SAMD13, AC092807.3, CCN1, SH3GLB1, CLCA4-AS1, LMO4, RN7SL653P, DIPK1A, FNBP1L, BCAR3, DNTTIP2, ABCD3, AC118469.2, ENSG00000230434, PALMD, EXTL2, SLC30A7, AC104506.1, SYPL2, CSF1,
AHCYL1, WNT2B, MRPL53P1, MOV10, PPM1J, ENSG00000261595, OLFML3, PHGDH, ZNF697, RNVU1-19, AC253572.2, ENSG00000244619, LIX1L, ENSG00000287978, BCL9, BOLA1, H2AC21, S100A10, S100A14, S100A1, S100A13, SLC39A1, AL358472.4, KCNN3, SHC1,
RXFP4, GLMP, TSACC, CCT3, MIR9-1HG, BCAN-AS2, AL590666.4, PIGM, FCRLB, FAM78B, STYXL2, ATP1B1, RABGAP1L, KIAA0040, ABL2, DHX9, ENSG00000287808, LAMC1, GS1-204I12.4, ENSG00000228215, DENND1B, CAMSAP2, NAV1, AL592146.1, TMCC2,
SMYD2, RAB3GAP2, LOC102723834, ENSG00000289348, RPS3AP7, PSEN2, ENSG00000288674, RNU4-77P, ENSG00000228044, LINC01132, LINC01348, LINC02897, LOC124902532, KLF6, ENSG00000288755, AKR1E2, NET1, LOC105376380, PFKFB3, PFKFB3-AS1, ENSG00000289920, PRPF18, NMT2, AL158211.3, KIAA1217,
ACBD5, EPC1, ITGB1-DT, ARHGAP22, ASAH2B, AL589794.2, IPMK, TMEM26-AS1, ENSG00000234102, TACR2, AIFM2, CDH23-AS1, ENSG00000277981, ZCCHC24, ANXA11, BMPR1A, AC067750.1, SNCG, PCGF5, FRA10AC1, ARHGAP19, ARHGAP19-SLIT1, BLOC1S2, ENSG00000231188, KAZALD1,
OGA, PPRC1, TRIM8, ENSG00000272933, ARL3, SFXN2, STN1, SMNDC1, AL139120.1, BAG3, CTBP2, AL157888.1, PRAP1, AC136475.5, RNH1, AP006621.4, AP006623.1, MUC5B, PRADX, AC051649.1, TRIM6, TRIM6-TRIM34, WEE1, SWAP70, ENSG00000254554,
SNORD97, ENSG00000289919, PLEKHA7, PIK3C2A, SAAL1, ENSG00000255254, SVIP, AC006299.1, CAT, ENSG00000280321, ACCS, CD82, PRDM11, SLC35C1, MYBPC3, OR9Q1, FAM111A, FAM111A-DT, LOC100422399, RN7SKP192, FADS2, FADS1, ENSG00000271100, ZFTA, MACROD1,
ARL2, ARL2-SNX15, CDC42EP2, LOC105369344, DPF2, KCNK7, KAT5, DPP3, ENSG00000255517, RAD9A, CARNS1, ARHGEF17, ARHGEF17-AS1, SLCO2B1, KCTD14, RAB30, CTSC, LOC101929174, PANX1, ENSG00000270578, ENSG00000289383, RNA5SP349, RDX, CRYAB, CADM1,
AP003174.1, AP000997.3, MPZL3, ENSG00000255239, VPS11, LOC124902769, MCAM, ENSG00000289553, NECTIN1, ENSG00000254854, MIR100HG, AP001970.1, CDON, AP000821.1, APLP2, ADIPOR2, FOXM1, RHNO1, TULP3, GAPDH, LPAR5, PTMS, USP5, C12orf57, RNU7-1,
U47924.2, FAM86FP, AC092745.5, ENSG00000256673, ETV6, APOLD1, ENSG00000255892, CMAS, SSPN, SSPN-AS1, MED21, CCDC91, AC022364.1, SINHCAF, FLJ13224, RPLP2P4, AC023158.2, AC090630.1, ARID2, ENSG00000289229, SCAF11, ZNF641, AC090115.1, NCKAP5L, AQP6,
FAM186A, AC068987.3, KRT80, ENSG00000258120, TNS2-AS1, MYG1, MYG1-AS1, ITGA5, ENSG00000257477, ITGA7, CD63, NABP2, BAZ2A, RASSF3, RASSF3-AS1, TBC1D30, HMGA2, RNA5SP362, CAND1, LINC02408, LINC02420, ENSG00000257818, FRS2, ENSG00000279939, ENSG00000258148,
NUDT4, ENSG00000257252, TMCC3, LINC02453, ACTR6, ENSG00000257489, GOLGA2P5, IGF1, AC089983.2, ENSG00000289557, ENSG00000257129, SELPLG, SSH1, SDS, MED13L, WSB2, LOC124903037, RHOF, ENSG00000178882, LOC105370047, ENSG00000279071, NCOR2, BRI3BP, ENSG00000280311, ZMYM5,
AL355001.2, IFT88, LOC105370103, SPATA13, FRY, N4BP2L2, WBP4, AKAP11, RB1, RB1-DT, RCBTB2, AL157813.1, ENSG00000287599, ENSG00000289900, RCBTB1, DLEU2, AL137060.3, INTS6-AS1, AL353660.1, TBC1D4, ABCC4, RAP2A, AL442067.3, DOCK9, TPP2,
TEX30, ABHD13, LIG4, ARHGEF7, TUBGCP3, AL356740.3, AL355075.3, ENSG00000259060, TRDD1, TRDD2, AJUBA, CDH24, JPH4, NRL, IRF9, NYNRIN, AP4S1, STRN3, NUBPL, ENSG00000257155, AL136298.1, NFKBIA, LOC105370460, KLHL28, TOGARAM1,
MAP4K5, ATL1, ENSG00000258469, ENSG00000289626, PAPLN, FOS, LINC00642, ENSG00000258446, CCDC88C-DT, ENSG00000258595, AL049839.3, DICER1, DICER1-AS1, AK7, LOC105370670, CINP, TECPR2, TNFAIP2, ENSG00000259717, ENSG00000289917, LINC02691, INF2, ADSS1, CEP170B, CYFIP1,
UBE3A, KLF13, TUBAP11, MEIS2, LINC01852, ENSG00000259380, LOC105370777, EIF2AK4, INAFM2, GCHFR, ENSG00000251161, CHP1, ELL3, SERF2, FRMD5, AC051619.4, ENSG00000259342, SHC4, MAPK6, MAPK6-DT, AC009754.1, ZNF280D, CCNB2, TPM1, ENSG00000259498,
ENSG00000242634, ENSG00000245750, ENSG00000259215, PML, STRA6, PRMT2IP, CSPG4, IDH3A, AP3B2, HOMER2, UBE2Q2P1, LINC00933, ZSCAN2, DET1, ENSG00000173867, ENSG00000260123, TTC23, LRRC28, LINC02348, AL023881.1, WFIKKN1, STUB1, METRN, TSR3, GNPTG,
GFER, AC009065.5, PKD1, MIR3180-5, ECI1, TEDC2-AS1, MIR3178, ENSG00000289222, ENSG00000228146, NAA60, ENSG00000263212, AC006111.1, TFAP4, GLIS2, CDIP1, NUDT16L1, SEPTIN12, SMIM22, UBN1, EMP2, AC109597.2, NDE1, MARF1, MIR484, ITPRIPL2,
ENSG00000261427, OTOA, UQCRC2, AC092119.2, USP31, CHP2, SULT1A1, ENSG00000198106, ENSG00000289029, NPIPB11, ENSG00000261416, ZNF689, ENSG00000289491, ENSG00000260678, FBRS, ENSG00000260899, TMEM265, BCKDK, MYLK3, SIAH1, NOD2, AC007728.3, CYLD, MIR3181, CYLD-AS1,
SALL1, LOC105371256, CHD9, CIAPIN1, COQ9, MMP15, RNU6-103P, ENSG00000260851, ENSG00000288854, ATP6V0D1, ATP6V0D1-DT, CTCF, NRN1L, SLC12A4, MIR6773, RN7SL279P, CHST4, MARVELD3, AC009097.2, PHLPP2, AC009097.4, ENSG00000260664, PSMD7, PSMD7-DT, BCAR1,
AC009163.6, WWOX-AS2, GSE1, ENSG00000289423, LOC100129215, MIR6775, ENSG00000224888, ENSG00000256982, AC133919.2, GLOD4, MRM3, WDR81, ENSG00000279040, ARRB2, ENSG00000267047, ENSG00000267532, GABARAP, ENSG00000279641, KCTD11, ENSG00000288748, ENSG00000288929, RNF227, MIR4521, LINC00324, AC135178.4,
KRABD2, MYH10, ENSG00000251537, AC005324.5, NT5M, SHMT1, TMEM11, TMEM11-DT, KSR1, POLDIP2, VMA12, ENSG00000258924, AC104564.4, NF1, MIR4733HG, MIR4733, RAB11FIP4, RHOT1, LNCMB1, SLFN5, AC022916.1, SLFN12L, 7SK, ENSG00000275688, CCL15,
AC243773.2, ACACA, ARHGAP23, MIR4734, AC006449.6, PCGF2, LRRC37A11P, ENSG00000266013, NEUROD2, GRB7, MSL1, RAPGEFL1, RARA, KRT17, EIF1, STAT5B, NAGLU, ENSG00000266929, MLX, ETV4, TMEM101, CCDC43, ENSG00000279879, HEXIM2-AS2, OSBPL7,
SNF8, ENSG00000289021, LRRC59, ENSG00000253102, ENSG00000213228, AXIN2, BPTF, SLC39A11, CDR2L, NT5C, ENSG00000279035, NUP85, CASKIN2, ITGB4, AC087289.5, AC111170.1, ENSG00000267432, RN7SL454P, LGALS3BP, RBFOX3, CBX2, ENSG00000280351, SLC38A10, RENO1, ACTG1,
SLC25A10, SLC16A3, MIR6787, ENSG00000279744, TBCD, LPIN2, MYL12A, TGIF1, VAPA, AP001109.1, OSBPL1A, ELAC1, ENSG00000267699, MBD2, NEDD4L, PHLPP1, TIMM21, FBXO15, RBFADN, ENSG00000266933, BSG, FSTL3, POLR2E, CBARP, ENSG00000267778,
CIRBP, CIRBP-AS1, KLF16, GADD45B, AC119403.1, TLE5, TEKTIP1, TJP3, PLIN5, ENSG00000290068, MCOLN1, FCER2, CERS4, AC022146.2, ATG4D, KANK2, ENSG00000267082, ENSG00000267174, AC024575.1, ZNF653, ENSG00000267477, DAND5, PKN1, GIPC1, BRD4,
PGLYRP2, ENSG00000269516, CYP4F3, CYP4F2, USE1, TMEM221, B3GNT3, IQCN, ISYNA1, PBX4, GPATCH1, CEBPG, FBXO27, PAK4, SERTAD3, SERTAD3-AS1, NUMBL, COQ8B, AXL, MIR6797, ZNF155, ZNF180, CEACAM16-AS1, BLOC1S3, PPP1R13L,
EML2, LOC93429, PNMA8A, MIR3190, MIR3191, CCDC9, AC008532.1, SYNGR4, MED25, TBC1D17, AKT1S1, GARIN5A, EMC10, ZNF816, ZNF816-ZNF321P, ENSG00000224579, EPS8L1, PPP6R1, ZNF581, EPN1, ZNF583, ZNF549, ZNF211, TPRG1LP1, ZNF584,
ENSG00000232098, TMEM18-DT, RSAD2, AC082651.4, RNU4-73P, AC106875.2, MIR3681HG, AC009486.1, TRIB2, AC023137.1, ENSG00000235497, KHK, UCN, FOSL2, AC074011.1, RNA5SP89, LOC100505774, ALK, EIF2AK2, C1GALT1C1L, ENSG00000222005, TTC7A, MCFD2, CALM2, ENSG00000273269,
RNA5SP94, SERTAD2, SPRED2, LOC105369167, CNRIP1, TIA1, MTHFD2, AC073263.2, C2orf81, WDR54, ENSG00000159239, TACR1, AC022210.2, ST3GAL5, ENSG00000232504, LOC100419917, RNU2-63P, LOC105374852, SNRNP200, CNOT11, IL1R1, FHL2, RANBP2, MIR4435-2HG, TMEM87B,
AC093675.1, ENSG00000231747, TMEM185B, AC068483.1, ENSG00000227632, QTMAN, ENSG00000286335, GPD2, PJVK, UBE2E3, ENSG00000236153, AC006460.1, CAVIN2, ENSG00000233766, HECW2, AC011997.2, SPATS2L, ENSG00000237166, CFLAR, STRADB, TRAK2, ENSG00000226261, AC064836.2, KRT8P15, ENSG00000223725,
CREB1, LOC105373854, PIKFYVE, KANSL1L, AC006994.2, ATIC, AAMP, SLC23A3, ENSG00000280537, ABCB6, DNAJB2, SPEG, IRS1, AC010735.2, AGFG1, MIR5703, NUCLEOLIN, DGKD, ESPNL, HES6, ING5, FAM110A, PCED1A, VPS16, ENSG00000274949,
TMEM230, LINC00658, LOC124904863, CRLS1, MCM8-AS1, LRRN4, ENSG00000230750, OVOL2, AL117332.1, ENSG00000279322, LINC00028, HM13-AS1, ACTL10, AL031668.1, AL035420.1, NORAD, SRC, CCN5, CTSA, NEURL2, ENSG00000234967, AL161937.1, LINC01275, LINC01273, ADNP,
MIR4756, PFDN4, PCK1, GNAS, PRELID3B, HRH3, LAMA5, CABLES2, TNFRSF6B, AF124730.1, CBR1, ENSG00000289001, PDXK, ITGB2, SLC19A1, KLHL22, CHCHD10, ADORA2A, SNRPD3, GUCD1, GGT1, BCRP3, ENSG00000284233, AL022323.2, SEC14L6,
GAL3ST1, OSBP2, APOL4, Z82215.1, GCAT, ENSG00000286144, CBX7, AL031590.1, ST13, SEPTIN3, POLDIP3, Z93241.1, RNU12, CYB5R3, PACSIN2, TSPO, TTC38, ZBED4, BHLHE40, BHLHE40-AS1, CAMK1, CRELD1, LINC02022, IQSEC1, ANKRD28,
AC090945.1, KCNH8, POLE4P1, ZBTB47, ENSG00000230084, LINC02009, TMIE, TREX1, SHISA5, PRKAR2A, PRKAR2A-AS1, DALRD3, DAG1, AMIGO3, INKA1, MIR5193, DNAH1, PRKCD, MIR1284, GXYLT2, ROBO1, CHMP2B, MIR4795, CGGBP1, C3orf38,
LINC00879, CPOX, DCBLD2, AC091212.1, RPL24, ENSG00000244119, NXPE3, POGLUT1, TIMMDC1, ENSG00000272662, PARP14, KALRN, ITGB5, HEG1, LINC02614, TPRA1, RNA5SP139, ENSG00000206417, RAB6B, ARMC8, PIK3CB, KRT18P35, PCOLCE2, IGSF10, AADACP1,
TIPARP, GOLIM4, AC069243.1, SKIL, PLD1, AC084211.1, RPL7L1P8, EIF4G1, IGF2BP2, IL1RAP, TMEM44, ENSG00000229334, FAM151AP1, LINC01972, LINC01968, AC069213.1, TNK2, ZDHHC1P1, NSD2, ENSG00000251229, SLC75A1, ENSG00000249673, RGS12, TBC1D14, RNA5SP152,
SEPSECS, ENSG00000281501, ENSG00000248227, KLF3, ENSG00000231160, FAM114A1, MIR574, TXK, USP46, USP46-DT, PAICS, PPAT, LOC107986208, CXCL8, MTHFD2L, AC093677.2, ENSG00000233860, FRAS1, RN7SL552P, HSD17B11, EIF4E, MTTP, TRMT10A, CFI, ENSG00000285330,
ENSG00000250966, METTL14, METTL14-DT, PDE5A, AC133530.1, LOC101927259, AC078850.2, JADE1, ENSG00000145391, SCOC, TBC1D9, ENSG00000273472, GAB1, ANAPC10, ABCE1, ENSG00000285713, LRBA, SH3D19, ARFIP1, TIGD4, C4orf46, GALNT7-DT, SAP30, SAP30-DT, ACSL1,
SLC25A4, ENSG00000251548, DAP, DAP-DT, RAI14, AC025754.1, OSMR, ENSG00000249740, ANXA2R, ENSG00000249069, MCIDAS, PDE4D, PIK3R1, MAP1B, ENSG00000285804, TNPO1, ENSG00000288883, ZBED3, PDE8B, DMGDH, BHMT2, NR2F1, ENSG00000249175, MACIR, STARD4,
STARD4-AS1, NREP, MCC, YTHDC2, AK3P4, PRR16, SNX24, ZNF608, GRAMD2B, ACSL6, IRF1, SEPTIN8, ATP6V0E1P1, TXNDC15, GFRA3, PSD2-AS1, PCDHGC3, SPRY4, LINC01844, FGF1, ARHGAP26, NR3C1, SH3TC2-DT, ARHGEF37, SMIM3,
ANXA6, AC008641.1, LINC01933, ATP6V0E1, TSPAN17, PRR7, DDX41, MGAT4B, SQSTM1, ENSG00000250900, EXOC2, ENSG00000271727, MYLK4, AL031123.2, ENSG00000219993, SNRNP48, TMEM14B, TMEM14B-DT, ENSG00000272162, AL022724.2, GFOD1, RNU7-133P, JARID2, ENSG00000271888, DTNBP1,
ENSG00000217078, DEK, RNU6-391P, LINC02980, H2BC11, H2AC11, AL358933.1, ZSCAN16-AS1, ENSG00000176933, IER3, HCG20, VWA7, ZBTB12, ITPR3, LEMD2, KRT18P9, HMGA1, ENSG00000288879, BLTP3A, FKBP5, ARMC12, ENSG00000232909, PPIL1, ENSG00000229559, OARD1,
TFEB, ENSG00000124593, PRICKLE4, ENSG00000237107, UBR2, GTPBP2, MAD2L1BP, RUNX2, DST, BEND6, PHF3, COL19A1, LMBRD1, LOC100422453, KHDC1, RPS6P8, PNRC1, PM20D2, PM20D2-AS1, MDN1, RN7SKP110, ATG5, LINC02532, MICAL1, CEP85L,
ENSG00000225549, MAP3K5, RPS18P10, HIVEP2, FUCA2, EPM2A, AL023806.1, GINM1, LATS1, LOC645967, RAET1G, FBXO5, CNKSR3, LOC101928868, ENSG00000288520, AGPAT4, QKI, ENSG00000270419, PHF10, PDGFA, PDGFA-DT, TNRC18, ENSG00000290091, CYTH3, KDELR2,
AGR2, MTCYBP42, MALSU1, NFE2L3, CBX3, HNRNPA2B1, CREB5, CPVL, AQP1, SEPTIN7, SEPTIN7-DT, POU6F2-AS1, NPC1L1, PURB, AC004854.2, FIGNL1, ENSG00000290114, DDC, LOC124901635, EGFR-AS1, AC099681.3, PHKG1, RNU6-313P, CLDN4, EIF4H,
LAT2, RCC1L, AC002456.1, CDK14, CASD1, TECPR1, TSC22D4, TFR2, ZAN, SERPINE1, ENSG00000228393, HBP1, DUS4L, COG5, DUS4L-BCAP29, LOC107986837, ENSG00000242588, ENSG00000273270, EPHB6, ZNF398, ZNF425, RN7SL521P, SSPOP, AGAP3, AC034111.2,
MTMR9, AF131216.4, NAT1, INTS10, DMTN, CLU, ZNF395, RNF122, NKX6-3, ENSG00000289921, AP3M2, PLAT, ENSG00000254131, MCM4, LOC105375840, PDE7A, ENSG00000272192, LACTB2, XKR9, ENSG00000285579, IL7, ENSG00000285744, HEY1, LINC01607, ZFAND1,
SLC26A7, FLJ46284, MIR378D2, PDP1, MTDH, AP002982.2, RPL19P14, SPAG1, ENSG00000253355, LOC101927245, ATAD2, FER1L6-AS1, RNF139, ENSG00000253438, PCAT2, RN7SKP226, ENSG00000229140, CYRIB, ENSG00000253720, ST3GAL1, ENSG00000261220, ENSG00000289050, PTK2, PTP4A3, NAPRT,
AC067930.1, ENSG00000279605, PLEC, FOXH1, C8orf82, COMMD5, KANK1, ERMP1, BRD10, MIR4665, ENSG00000288876, NFIB, ENSG00000215237, ENSG00000291185, TTC39B, ENSG00000231909, RIGI, TOPORS, TZMP1, ENSG00000288684, SPINK4, GALT, ENSG00000258728, IL11RA, SPAG8,
HRCT1, FBXO10, ENSG00000289159, ABHD17B, C9orf85, GNAQ, HNRNPK, NXNL2, AL390791.1, CKS2, GADD45G, ENSG00000285907, PRSS47P, ZNF484, AL161729.1, CDC14B, TMOD1, SLC44A1, TMEM38B, C9orf152, LRRC37A5P, FAM225B, AKNA, GSN, AL513122.2,
STOM, LOC102723324, GGTA1, TTLL11, ZBTB26, ENSG00000229582, LRSAM1, PTRH1, NUP188, DOLK, LINC01503, ENSG00000234789, PTGES, CACFD1, ADAMTSL2, OLFM1, LINC02846, DIPK1B, ABCA2, RNF224, TOR4A, P2RY8, CD99, TBL1X, TMSB4X,
ASB9, PIGA, PDK3, TIMP1, WDR13, WAS, PLP2, MAGED2, AL158141.1, APOOL, MORF4L2, ENSG00000231154, LOC101928335, TMEM164, IL13RA1, XIAP, ENOX2, SMIM10, ETDC, ZNF449, ZNF75D, ENSG00000229015, ENSG00000290806, VMA21, AF274853.1,
DNASE1L1, TAFAZZIN, EEF1A1P31, AL627309.3, FAM87B, ENSG00000290784, ENSG00000225880, LINC01128, ENSG00000230021, SAMD11, HES4, C1orf159, TNFRSF4, SCNN1D, AL139287.1, ATAD3A, MIB2, AL691432.2, CDK11B, FO704657.1, GNB1, TMEM52, PRKCZ, PRKCZ-DT, SKI,
MORN1, RER1, PEX10, AL365330.1, LRRC47, C1orf174, LINC01134, HES3, GPR153, HES2, MIR4252, ESPN, PLEKHG5, THAP3, CAMTA1, VAMP3, PER3, RERE, ENO1, ENO1-AS1, ENSG00000289914, H6PD, ENSG00000233268, ENSG00000280113, CTNNBIP1,
LZIC, NMNAT1, AL357140.2, UBE4B, PGD, ENSG00000272078, UBIAD1, DISP3, MTHFR, CLCN6, NPPA, ENSG00000275915, VPS13D, LINC02766, PRAMEF9, KAZN, ENSG00000235084, ENSG00000237301, FBLIM1, CLCNKB, EPHA2, ENSG00000227959, ENSG00000291077, AL109627.1, RNU1-1,
AL137802.2, ENSG00000285853, RNU1-2, BX284668.6, ENSG00000290122, CROCC, ENSG00000286898, MFAP2, AL049569.1, LINC02783, ARHGEF10L, KLHDC7A, ALDH4A1, IFFO2, AL137127.1, PINK1, MIR6084, KIF17, SH2D5, AL663074.1, RNU7-200P, ECE1, ENSG00000289715, CDC42, ENSG00000279625,
C1QB, KDM1A, TEX46, ASAP3, E2F2, ID3, ELOA, LYPLA2, ENSG00000289835, ENSG00000215905, MYOM3, ENSG00000230703, STPG1, NIPAL3, CLIC4, ENSG00000284657, RHCE, SELENON, MTFR1L, STMN1, MIR3917, CEP85, UBXN11, CRYBG2, ENSG00000289452,
ARID1A, ENSG00000290006, GPR3, ENSG00000235912, XKR8, AL512288.1, ATP5IF1, ENSG00000290123, SESN2, PHACTR4, SNORA73B, RCC1, PTPRU, RN7SL371P, ENSG00000215900, TINAGL1, ENSG00000229167, COL16A1, MIR5585, DCDC2B, RBBP4, TSLIG1, SYNC, NHSL3, TRIM62,
MIR3605, DLGAP3, ZMYM1, NCDN, KIAA0319L, COL8A2, MAP7D1, MNMIP1, AL353604.1, CDCA8, MANEAL, RPS2P13, UTP11, POU3F1, MIR3659HG, MACF1, BMP8A, HEYL, ZMPSTE24, ENSG00000259943, SMAP2, AL356379.2, KCNQ4, ENSG00000204060, GUCA2A,
ELOVL1, ENSG00000288772, B4GALT2, HECTD3, LINC01144, CCDC17, MAST2, MOB3C, EFCAB14, ENSG00000290081, AL356289.1, CDKN2C, TTC39A, RNU6-1281P, SLC25A6P3, RNA5SP48, ENSG00000233664, ZYG11A, SCP2, IFT25, LRRC42, DHCR24, ENSG00000233203, AC096536.2, BSND,
AL603840.1, DAB1, JUN, ENSG00000290013, LOC101926907, AL592431.2, FGGY, HSD52, NFIA-AS1, RNU6-371P, DOCK7, DOCK7-DT, RPSAP65, LINC00466, FOXD3, FOXD3-AS1, ROR1-AS1, CACHD1, ENSG00000234784, ENSG00000185031, RNU6-1176P, JAK1, ENSG00000288804, DNAJC6, ENSG00000290094,
LEPR, LEPROT, PDE4B, MIER1, SLC35D1, SERBP1, ENSG00000238139, ELOCP18, DEPDC1, DEPDC1-AS1, ENSG00000224493, AC092813.2, PIGK, ENSG00000289212, ENSG00000287647, NEXN, RNA5SP22, PTGFR, IFI44, TTLL7, ENSG00000213540, SSX2IP, SYDE2, C1orf52, PKN2,
PKN2-AS1, KYAT3, RBMXL1, ENSG00000225446, LINC02609, RPL5P6, CDC7, DR1, ENSG00000223745, MIR760, AL049796.1, GCLM, ARHGAP29, SLC44A3-AS1, CNN3, LINC01787, PTBP2, DPYD-AS2, ENSG00000288810, ENSG00000233557, SNX7, LOC124904580, SLC35A3, AC118553.1, ENSG00000283761,
AC099670.3, ENSG00000271578, COL11A1, ENSG00000234441, PRMT6, ENSG00000227832, STXBP3, ATXN7L2, AMIGO1, ENSG00000235045, KCNC4, KCNC4-DT, TMIGD3, ADORA3, KRT18P57, INKA2, INKA2-AS1, DDX20, LOC101928718, LINC02884, LRIG2, LRIG2-DT, LOC100421116, ENSG00000229101, ATP1A1,
PTGFRN, AL157904.1, MIR942, MAN1A2, TENT5C, TENT5C-DT, AL359915.1, LINC01780, ENSG00000223804, ENSG00000290569, NBPF8, AC244453.2, LINC02798, RNVU1-15, NBPF15, RNVU1-26, ENSG00000290121, RNVU1-28, RNVU1-14, AC245014.3, PDZK1, POLR3C, RNF115, TXNIP, HJV,
RNVU1-6, ENSG00000233396, AC239799.2, NOTCH2NLA, LOC124904613, NBPF12, RNU1-151P, RNVU1-8, RNVU1-1, MIR6077, RNVU1-27, ENSG00000274265, ENSG00000289614, H3C13, H2AC20, OTUD7B, VPS45, ENSG00000285184, ENSG00000203804, ENSG00000289457, RN7SL600P, MCL1, LOC107985203, ENSG00000236713, AL590133.1,
ANXA9, GABPB2, CDC42SE1, POGZ, AL450992.1, S100A11, LCE1F, S100A3, S100A4, S100A2, ILF2, SLC27A3, GATAD2B, LOC101928059, RAB13, ENSG00000285641, MIR190B, ENSG00000278694, IL6R, IL6R-AS1, UBE2Q1, LENEP, ZBTB7B, THBS3, MTX1,
GBA1LP, GBA1, FDPS, RUSC1, RUSC1-AS1, ENSG00000227773, ENSG00000203761, GON4L, SYT11, LMNA, PMF1, PMF1-BGLAP, BGLAP, PAQR6, TMEM79, SMG5, ENSG00000288835, ENSG00000289593, AL365181.3, CRABP2, METTL25B, ISG20L2, SH2D2A, INSRR, LRRC71,
ARHGEF11, LINC02772, KIRREL1, OR6K1P, OR6K3, IFI16, OR10J6P, LOC101928264, ENSG00000279430, IGSF8, PEA15, SLAMF6, ITLN1, USP21, AL590714.1, ENSG00000289141, AL592295.4, AL592295.5, COMMD6P1, AL831711.1, UAP1, ENSG00000259788, DDR2, RGS4, LOC127814295,
LRRC52, TADA1, RPS17P6, Z99943.1, ENSG00000250762, MPC2, DCAF6, ENSG00000227722, DPT, AL031726.2, ENSG00000285622, KIFAP3, GORAB, GORAB-AS1, PRRX1, FMO4, SRP14P4, PRRC2C, DNM3, MIR199A2, ENSG00000230630, PIGC, SUCO, ENSG00000227177, TNFSF18,
PRDX6, PRDX6-AS1, ZBTB37, GAS5, RC3H1, RC3H1-DT, CRYZL2P, RASAL2, ENSG00000224620, TDRD5, LHX4, KIAA1614-AS1, LINC01686, RNU7-13P, SWT1, TRMT1L, IVNS1ABP, PRG4, TPR, ODR4, ENSG00000235083, ENSG00000232212, RGS18, MIR1278, ENSG00000228167,
LOC105371672, KCNT2, LHX9, LOC124904478, LOC124900414, DDX59, DDX59-AS1, KIF21B, AL358473.1, ASCL5, AC096677.2, PHLDA3, ENSG00000232296, ARL8A, PTPN7, LOC100420423, PPP1R12B, SYT2, ATP2B4, SNRPE, AL592146.2, LOC124900453, MIR135B, LEMD1, ELK4,
AC244034.2, EIF2D, IL10, IL19, ENSG00000271680, ENSG00000226945, C4BPB, ENSG00000203709, ENSG00000289071, PLXNA2, G0S2, TRAF3IP3, SERTAD4, ENSG00000203706, HHAT, AL034351.3, RCOR3, SNX25P1, NTRAS, LPGAT1, LPGAT1-AS1, ATF3, ENSG00000237980, BATF3, PROX1-AS1,
ENSG00000224584, KCNK2, KCTD3, ESRRG, LINC00210, AC096642.1, ENSG00000228536, SLC30A10, HDAC1P2, C1orf115, MTARC1, ENSG00000286231, ENSG00000221571, LOC124900455, DUSP10, BROX, AIDA, TP53BP2, ENSG00000288999, EPHX1, AL591895.1, TMEM63A, H3-3A, ENSG00000272562, LIN9,
SNAP47, GJC2, OBSCN-AS1, LOC124904535, LOC101927401, RNF187, ENSG00000279306, CCSAP, RPS24P4, AGT, CAPN9-AS1, LOC124904546, TTC13, MAP3K21, KCNK1, ENSG00000289305, TARBP1, LINC01354, ENSG00000288760, AL161640.1, IRF2BP2, LNCATV, ENSG00000258082, GNG4, LYST,
ENSG00000229291, NID1, ERO1B, AL359259.1, GREM2, SDCCAG8, CEP170, AKT3, AL590483.1, RN7SL148P, SMYD3-AS1, SMYD3, SCCPDH, ENSG00000290683, PGBD2, DIP2C-AS1, ENSG00000289994, AL513303.1, AC022535.3, ASB13, ENSG00000270427, ENSG00000232807, ENSG00000289934, PRKCQ, PRKCQ-AS1,
SFMBT2, ENSG00000278982, GATA3, GATA3-AS1, LOC124902542, USP6NL, USP6NL-AS1, ECHDC3, CDC123, NUDT5, AL731559.1, SEPHS1, ENSG00000289585, ENSG00000229751, ENSG00000235410, FAM107B, SUV39H2, ENSG00000272853, ENSG00000182531, PTER, ST8SIA6-AS1, ST8SIA6, HACD1, STAM, STAM-DT,
LINC02643, MRM3P1, ENSG00000232497, ENSG00000236777, BMI1, ENSG00000277563, AL356113.1, ARHGAP21, LINC01516, PDSS1, SELENOOLP, ENSG00000279212, LRRC37A6P, BAMBI, ENSG00000232624, ENSG00000288874, DNM1P17, ZNF438, ENSG00000289412, KIF5B, ENSG00000234811, AL158834.1, EPC1-AS1, ENSG00000233825, ITGB1,
NRP1, RPL23P11, CUL2, AL392046.1, CCNY, ENSG00000271335, FZD8, ENSG00000290535, SEPTIN7P9, CCNYL2, LINC01264, ENSG00000285712, ZNF485, CAP1P2, ENSG00000237590, DEPP1, ZNF22-AS1, ZNF22, ALOX5, ZFAND4, WASHC2C, ENSG00000290460, BMS1P1, GDF2, FRMPD2,
AC069547.2, AC022537.1, ENSG00000180221, CISD1, SLC16A9, CCDC6, ARID5B, JMJD1C, AC022387.2, MRPL35P2, ENSG00000277056, CTNNA3, ENSG00000237141, DNAJC12, MYPN, STOX1, HK1, COL13A1, PPA1, LRRC20, PALD1, ENSG00000230661, SLC29A3, DDIT4, DDIT4-AS1,
CHCHD1, ENSG00000288823, CAMK2G, ADK, AC063962.1, AC018511.5, SAMD8, ZNF503-AS1, ENSG00000233313, ZNF503, ZNF503-AS2, AC010997.3, ENSG00000225652, AL133481.1, AL512662.2, DPY19L2P5, TMEM254, ENSG00000230091, PLAC9, TSPAN14, RNA5SP322, AL844892.2, RPL7AP8, MMRN2, SHLD2,
GLUD1, AL157893.2, NUTM2A-AS1, LINC00863, STAMBPL1, ACTA2, FAS, ENSG00000275693, IFIT2, LOC124902477, IFIT3, HTR7, PPP1R3C, CPEB3, MARCHF5, KIF11, HHEX, AL358613.2, MYOF, CEP55, PLCE1, ENSG00000234724, PLCE1-AS1, NOC3L, TBC1D12,
HELLS, CCNJ, RNA5SP324, LOC112268065, FRAT2, ENSG00000225850, AVPI1, MARVELD1, SFRP5, HPS1, HPS1-AS1, ENSG00000289758, GOT1, GOT1-DT, COX15, CUTC, ENSG00000285932, NANOGP6, DNMBP-AS1, SCD, SFXN3, KCNIP2-AS1, HPS6, PITX3, NFKB2,
ENSG00000166272, CYP17A1, SH3PXD2A, AL353740.1, ADD3, ADD3-AS1, MXI1, DUSP5, LOC105378482, SMC3, RBM20, ENSG00000289954, ADRA2A, GPAM, ENSG00000234393, LOC124900297, ENSG00000288933, SHTN1, AC023283.1, PDZD8, AL139407.1, SFXN4, GRK5, RN7SL749P, INPP5F,
RN7SL846P, PLPP4, NSMCE4A, PLEKHA1, FAM24B, C10orf88B, LHPP, AL731577.1, EDRF1, EDRF1-DT, AL158835.2, UROS, FANK1, FANK1-AS1, ADAM12, LINC00601, PTPRE, GLRX3, BNIP3, LRRC27, STK32C, PWWP2B, ENSG00000226900, UTF1, TUBGCP2
